Set: GOBP_CELL_CYCLE_DNA_REPLICATION_INITIATION
Species: Mus musculus
Database: MSigDB 2026.2.Mm, GO biological process
Description: cell cycle DNA replication initiation
Exact source: GO:1902292

Members (7):
- Cdt1 (chromatin licensing and DNA replication factor 1)
- Donson (downstream neighbor of SON)
- Gmnn (geminin)
- Mcm2 (minichromosome maintenance complex component 2)
- Mcm3 (minichromosome maintenance complex component 3)
- Mcm4 (minichromosome maintenance complex component 4)
- Pola1 (polymerase (DNA directed), alpha 1)
